monomeric IgA immunoglobulin complex
Macaca mulatta, Gene Ontology annotations

A protein complex composed of two identical immunoglobulin heavy chains of an IgA isotype and two identical immunoglobulin light chains, held together by disulfide bonds, and present in the extracellular space, in mucosal areas or other tissues, or circulating in the blood or lymph.

Identifier: GO:0071748
Synonyms: monomeric IgA antibody
Parent terms: is a IgA immunoglobulin complex, circulating
Aspect: cellular component
Evidence codes: IEA electronic annotation

Genes annotated directly (2):
- H9H2V9: part of, IEA
- JCHAIN (joining chain of multimeric IgA and IgM): part of, IEA
